urate biosynthetic process
Homo sapiens, Gene Ontology annotations

The chemical reactions and pathways resulting in the formation of urate, the anion of uric acid, 2,6,8-trioxypurine.

Identifier: GO:0034418
Synonyms: urate biosynthesis; urate formation; urate synthesis; uric acid biosynthetic process
Parent terms: is a small molecule biosynthetic process; is a urate metabolic process; is a purine-containing compound biosynthetic process
Aspect: biological process
Evidence codes: IDA direct assay; IMP mutant phenotype

Genes annotated directly (2):
- PNP (purine nucleoside phosphorylase): acts upstream of or within, IDA PMID:16964310
- PRPS1 (phosphoribosyl pyrophosphate synthetase 1): involved in, IMP PMID:12847698
